Organism: Nakaseomyces glabratus CBS 138
Source: Gene Ontology annotations
Aspect: biological process
Evidence codes: IEA electronic annotation

Genes annotated directly (2):
- CAGL0F00495g: acts upstream of or within, IEA
- CAGL0J08822g: acts upstream of or within, IEA

Further genes annotated to more specific terms (2):
CAGL0F01397g, PHO85

GO term: positive regulation of G1/S transition of mitotic cell cycle
Any signaling pathway that increases or activates a cell cycle cyclin-dependent protein kinase to modulate the switch from G1 phase to S phase of the mitotic cell cycle.
Identifier: GO:1900087
Synonyms: up regulation of G1/S transition of mitotic cell cycle; up-regulation of G1/S transition of mitotic cell cycle; upregulation of G1/S transition of mitotic cell cycle
Parent terms: is a positive regulation of mitotic cell cycle phase transition; is a positive regulation of cell cycle G1/S phase transition; is a regulation of G1/S transition of mitotic cell cycle
Regulates: positively regulates G1/S transition of mitotic cell cycle
Child terms with annotated genes: traversing start control point of mitotic cell cycle (2)
